choline transmembrane transporter activity
Homo sapiens, Harmonizome dataset GO Molecular Function Annotations 2025

Catalysis of the transfer of choline from one side of the membrane to the other. Choline (2-hydroxyethyltrimethylammonium) is an amino alcohol that occurs widely in living organisms as a constituent of certain types of phospholipids and in the neurotransmitter acetylcholine. (Gene Ontology, GO_0015220)

Link: http://amigo.geneontology.org/amigo/term/GO:0015220
Set type: molecular function
Association: gene-molecular function associations from curated gene annotations
Measurement: association by literature curation

Genes (9):
FLVCR2 SLC44A2 SLC22A2 SLC5A7 FLVCR1 SLC44A4 SLC44A5 SLC44A1 SLC44A3
